# G-protein coupled receptor

Organism: Homo sapiens
Source: Human Protein Atlas

Genes (748):
PTH1R, OR1M1, OR5A1, OR7A10, MRGPRG, OR5T1, GPR26, CX3CR1, OR8G1, OR2T3, OR14I1, OR2AG2, ADGRE2, OR7C1, CALCRL, ADGRE3, GPR156, OR5B17, GPR37L1, GPR39, OR2T29, OR8H2, OR8H3, OR4F6, OR51I2,
GPR20, CCR5, GPR87, OR51D1, FFAR2, PTGDR, OR6C75, OR1A2, OR2L5, GPR157, SSTR3, ADRB1, OR2T8, BRS3, OR2AT4, P2RY13, OR4F16, TACR1, TAS2R16, OR51B5, BDKRB2, MRGPRX4, GPR42, OR9I1, GPR15,
PTGER4, HCRTR2, BDKRB1, ADRA1B, OR52M1, OR2A5, OR10G8, GPR17, MC3R, SSTR5, MRGPRF, OR6B1, OR5K4, GPRC5D, GPR153, OR51E2, GLP2R, OR1A1, ADRB2, OR4C11, MC1R, OR10A2, OPN1MW, HTR1D, OR2A7,
GPR78, GRM8, TBXA2R, OR5K2, OR5A2, VN1R4, CMKLR2, TAS2R31, LGR4, OR8H1, OR6C70, GPR173, OR52B2, CCR6, OR10J1, GPR143, AGTR2, OR4K2, OR52N1, OR6C1, OPN3, GRM1, OR2A25, AVPR1B, GPR146,
ADGRG6, OR14K1, GPR4, OR51F2, GPRC6A, OR7C2, OR5D18, OR5M10, OR2G3, CRHR2, CXCR6, CXCR4, MAS1, OR13H1, TAS2R5, OR4D9, OR6N1, F2RL2, CXCR1, OR4F3, NPFFR2, GPBAR1, GPR35, PRLHR, MC2R,
OR52R1, HTR2A, OR51M1, GPR62, MAS1L, OPN4, GPR61, CHRM1, OR13C5, TAS2R3, OR10A3, OR13G1, P2RY11, OR10G9, OR2S2, OR1J4, OR2AG1, P2RY8, HTR4, OR4L1, HTR2C, OR8B3, OPN1MW2, OR2F1, ADRA1A,
OR2T2, LGR5, GPR141, NPBWR1, OR2AE1, GRM6, TAS2R14, OR8D1, OR2T33, OR6S1, F2RL1, VN1R1, GALR2, OPRL1, OR4K13, S1PR2, SSTR2, ADGRF4, RXFP4, P2RY2, OR2J2, OR13J1, OR9Q1, CCR3, ACKR4,
OR10H3, ADORA1, FZD7, P2RY6, OR2H1, OR5M11, FZD1, OR8B8, GPR45, GPR21, NPY4R, LTB4R, CHRM4, OR2AJ1, NPFFR1, OR52K1, ADGRG3, GPR6, ADRB3, GNRHR, GPR142, FPR2, GPR183, OR5B21, CCR2,
OR10P1, NMUR2, OR8J1, TAS1R3, OR6B2, CCR4, OPRM1, OR6C76, OR8U3, OR52A1, OR2M7, TAS2R38, MTNR1B, OR5AC2, OR4D5, OR4C3, GPER1, OR2J3, OR6M1, KISS1R, OR5H14, OR2AP1, TAS2R30, OR52B4, OR1L4,
GPR63, CELSR3, C3AR1, GPR152, OR2L8, GRPR, OR4M2, GPR25, MLNR, OR10X1, OR51I1, TAAR5, GPR135, GPR34, OR13C9, OR7D4, VIPR1, EDNRA, OR51Q1, P2RY4, OR14J1, OR4K1, GPR68, FZD10, OR10H4,
OR4E1, HTR6, OR2M4, ADCYAP1R1, OR56A5, OR5AR1, GHRHR, TAS2R8, OR2C3, ADGRF3, GPR139, OR6K3, HTR5A, GPR85, OR6A2, CCRL2, CXCR2, ACKR3, OR2G2, DRD4, ADGRL1, OR51A2, OR2T12, TAS2R1, OR1D2,
OR4F21, OR2A14, OR51S1, OR4B1, OR52N5, OR8J3, GPR31, TAS2R9, OR1J2, OR52I1, ADGRA3, FPR3, OR4C13, OR52J3, PTGDR2, F2R, CHRM5, OR2D2, OR5AP2, GPR32, ADORA2B, OR52E6, OR2B11, OR7A17, HCAR2,
HRH3, OR6Q1, OR52E4, S1PR5, MCHR2, CYSLTR2, OR4N4C, OR2T5, OR10A7, GPR151, AVPR2, OR6X1, OR6Y1, S1PR4, OR10AD1, OR5C1, OR52L1, OR1L8, OR10J5, OR56B1, HCAR1, GPR33, OR52B6, OR5B12, GABBR1,
GPR84, TAS2R7, OR2D3, HCRTR1, NTSR1, TAS2R42, LTB4R2, CELSR2, OR4N2, C5AR2, OR2A1, OR2W3, ADRA2C, OR4C12, OR10H1, ADGRG4, OR11H2, OR13F1, OR11A1, MRGPRX2, OR1L6, OR6N2, OR13C8, MCHR1, OR4C15,
ADGRG1, CNR2, ADGRV1, OR5I1, SMO, OR1N2, OR2M2, OR52N2, AGTR1, TAS2R19, OR2G6, OR6P1, NPSR1, OR4A47, OR2T35, MRGPRE, ADGRF5, PTGER1, GPR55, OR4F15, S1PR1, TAS2R39, TAS2R60, ADGRG2, ADGRE5,
OPN1LW, OR7G2, OR8B12, OR6C6, OR14A16, OR5H1, PROKR2, OR5M9, OR10G4, MRGPRX1, NPY2R, OR56A3, OR4M1, OR9Q2, RGR, OR11L1, TRHR, ACKR5, MRGPRX3, FFAR1, CCR8, GPR171, GPR158, GPR19, TAS1R1,
OR12D3, OR1C1, OR2L2, OR1F1, NPY4R2, ADGRG7, OR4D2, OR52E2, OR8D4, TAS2R41, GRM4, TAS2R50, OR1N1, OR10Z1, OR2V2, ADGRA2, OXER1, TAS2R40, LPAR3, OR5M1, OR4S1, TAAR6, OR11H12, OR4C6, PTH2R,
OR2A12, HRH4, RXFP3, GCGR, OR6B3, CXCR3, OR7G1, OR5F1, MRGPRD, OR52E5, GPR162, OR13A1, HTR1B, PTGFR, OR6C65, OR6J1, GPR82, OR10D3, GPR148, TACR3, ACKR2, OR4F29, ADGRB1, CCKAR, MTNR1A,
OR8K1, XCR1, OR8D2, GPR52, DRD3, F2RL3, VIPR2, UTS2R, CELSR1, OR2H2, GPR27, ADGRF1, P2RY1, SSTR1, OXGR1, TAAR9, CRHR1, NPY1R, GPRC5A, CCR10, S1PR3, DRD2, OR4K5, OR1L1, FSHR,
OR2Y1, OXTR, NPBWR2, OR10C1, OR2Z1, OR14A2, TACR2, TAAR1, OR4D11, DRD1, GHSR, TAS2R46, OR2T6, OR9A2, OR4K14, OR11H6, GALR1, OR7D2, OR2B6, ADORA3, ADGRL3, GPR150, OR52N4, OR2A42, NPY5R,
OR2A2, ADGRA1, CHRM3, ADGRL4, GPR149, TAS2R10, OR8I2, OR7G3, OR56B4, FZD8, OR4X2, OR5AS1, PTGER3, GPR18, LPAR2, OR10G3, OR12D2, RHO, OR6C68, OR1D5, OR5W2, P2RY10, OR2W1, GPR50, C5AR1,
GPR101, OR5L1, OR4S2, RRH, OR4N5, OR9A4, OR10H5, OR4F17, OR2B3, OR6C4, OR52H1, ADGRB2, TAS2R43, GPR176, OR10A6, FPR1, ADRA2A, MC5R, CHRM2, GRM5, OR2B2, CASR, OR8B2, OR51B4, FZD9,
OR51G1, MC4R, EDNRB, OR10A4, GPR22, OR2T11, FZD2, OR52W1, OR4D1, OR4K17, HRH2, HTR1E, OR2F2, OR10T2, GIPR, CMKLR1, OR51L1, TSHR, LPAR1, APLNR, OR1L3, OR10W1, GPR3, OR2M5, TAS2R13,
OR4N4, OR1E1, OR10V1, P2RY12, ADRA2B, CCR1, OR51T1, HTR1F, QRFPR, OPN5, PTGER2, GPR65, OR4A16, RXFP2, LPAR6, OR5D14, OR5P3, OR10G6, OR1G1, OR2J1, TAAR8, OR5M8, SCTR, OR1I1, OR5M3,
FZD4, OR56A4, GALR3, OR10Q1, OR5B2, OR8U1, OR4C46, OR5B3, HTR2B, OR5K1, OR51E1, OR6T1, CXCR5, OR51A7, OPRD1, OR4M2B, ADGRD1, OR5H2, NTSR2, OR13C2, OR1E2, TAS1R2, FZD5, OR5D13, OR5J2,
OR5D16, HCAR3, OR4C5, OR5AU1, SUCNR1, OR8A1, P2RY14, GPR161, TAS2R4, OR1Q1, OR52A5, OPN1MW3, LHCGR, ADGRE1, OR52K2, OR7E24, OR3A1, OR4D6, GPR12, OR10G2, OPN1SW, GABBR2, PTGIR, OR14C36, OR10AG1,
OR8K5, OR10K1, OR6K2, FFAR4, ACKR1, GPR174, CCKBR, AVPR1A, OR10G7, OR6V1, OR51B2, OR4X1, OR51G2, GRM3, DRD5, OR51B6, FFAR3, GPR119, GPR132, OR10H2, OR5V1, GPR160, OR2M3, OR4A5, GPR37,
FZD6, HTR7, CNR1, OR2A4, OR4K15, CCR7, LGR6, OR5AK2, VN1R2, NMUR1, GPRC5C, OR52E8, GRM7, OPRK1, GPRC5B, OR2V1, OR10A5, OR6C74, GLP1R, ADGRB3, OR6C3, OR51F1, OR7A5, OR10K2, OR2T27,
LPAR4, ADRA1D, TAS2R20, OR2L3, OR1B1, HTR1A, OR2K2, CCR9, OR6C2, OR51A4, OR5K3, ADGRG5, OR9G1, OR4D10, NMBR, OR2T10, ADORA2A, OR5P2, OR1J1, OR1K1, CYSLTR1, GRM2, OR5AN1, PTAFR, TAAR2,
OR6F1, GPR75, OR5H6, LPAR5, OR2C1, OR4P4, OR8B4, OR13C4, PROKR1, OR52D1, SSTR4, OR2L13, OR5L2, ADGRL2, FZD3, OR5H15, OR2T34, GPR83, HRH1, RXFP1, OR8K3, OR4C16, GPR88
